Transcription factor: ZBTB7C (zinc finger and BTB domain containing 7C)
Species: Homo sapiens
Database: DoRothEA, low-confidence levels D and E
Confidence scale: A (highest, curated) to E (lowest, predicted from motifs or co-expression)

Confidence E, positive mode of regulation (771):
KDSR, RBM23, MRAP2, HEATR5B, PEAK1, SSTR1, MICB, PRKACG, ST14, SOX9, HDLBP, P2RY2, GJA3, PIGP, CBX7, MIPOL1, MYO5B, PRR15L, SLC38A12, IL18, SORBS2, ZNF615, CAMKK2, COL4A1, TOLLIP,
GALNT16, SMAGP, TRIM16L, FSCN1, PPP1R2, HDAC11, MICAL3, PLEKHA6, TRMT1, NELFB, AQP3, EDEM1, GGT6, SLC39A11, FYTTD1, WSB2, LAPTM5, DAG1, DPYSL4, CHAF1A, CYP2D7, CCL28, LHPP, ZDHHC3, LSR,
IMPDH1, CYP11B1, SCAMP2, ADGRL1, SPATS2, RBP4, INSM1, CMTM4, ACER1, TMEM63C, ACCS, SLITRK5, TUBE1, ALKAL2, CALML3, NSD3, PRKACA, GIPC2, MICA, CGN, SDK2, SNAPC1, PLAAT4, ALDH3A1, CARD10,
ADCYAP1R1, C1orf116, ZBTB7A, RAB27B, PGAP4, COMMD5, ARHGEF4, DNAH6, DRD4, ZDHHC12, PTPN14, RIPK2, ERBB2, MYO5C, VPS4A, KRTAP5-3, APPL1, MDFI, RAET1E, KCNIP3, KLF5, STON2, LYST, SCIN, EPB41L3,
CYP4B1, MRPS30, TMEM171, COX6C, CAPN1, RASAL1, CORO2A, CDC50B, VPS25, SLC6A12, OLFM2, HAUS7, SACK1E, COL5A2, PROSER2, PCDH7, CCN2, TFF3, C2CD2L, BTG3, CDK5R2, FGFR3, GPR26, TSPAN1, SEMA3F,
LRRN2, OMD, ZMYM2, LYPD6, ARPC4, LYPD5, ZNF697, PLLP, PKP3, CYP2C18, SAMD12, UVSSA, DHX33, DHX37, ZNF318, KIAA1614, TMEFF1, TNFRSF19, TCFL5, TET3, CA12, FAM174C, ARF3, PPP1R13L, CACNB4,
DCAF16, PRKCZ, LLGL2, GPX2, TMX4, ETHE1, SOSTDC1, CYP4F3, TOP3A, PTPRF, PODN, FUT4, CARMIL1, ZNF695, CEP112, TIMP2, MYC, PLPP2, AFDN, SEPTIN9, B3GALT4, MYH14, TSPAN14, ARPC4-TTLL3, LGI4,
GLI1, TRNP1, SUGP2, UBXN10, OSBP2, ANXA4, RGMA, CLDN10, DLG3, MTDH, DSC3, CDC42BPA, RAB25, DSP, MOV10L1, SAMD4B, TFAP2C, GABRB3, F8, TM6SF1, GLB1, GNAQ, COQ5, BBOX1, MAPK13,
PNMA5, NACC1, CYP2D6, STK32C, MARK2, BARX2, LRRC49, GLRX5, CDC42BPG, ADGRG1, NHERF1, SNX7, MSL1, AKR1B10, MET, PPM1H, INPP4A, S100A16, NTN4, UBE2K, DDR1, TJP3, EFNA5, TMPRSS3, SUSD4,
P3H2, TP53BP1, CLU, SH2D3A, NAT9, FAABTP, EFNB1, OGN, BDH1, SCO1, MAPK15, VIPR1, TMEM254, LARP6, KMT5A, GPRASP3, GIPC1, AP2S1, ST6GALNAC1, BCL11B, CACNG5, ARSF, CRACDL, SRD5A3, BGN,
VSNL1, DAGLA, PPP1R35, S1PR1, GAB3, PRRG2, BCL7B, IFT52, ANXA8L1, GPAT2, NBL1, NDUFA5, FAM110C, SH3RF2, CDC34, KRT19, HARS2, EPN3, GSX1, KLHDC7A, USP51, NQO1, HEBP1, MICAL1, C6orf132,
PTS, ARMH1, ADRA1B, GRB10, SPINT1, GDAP1L1, EXOC3, DNHD1, SGPP2, ERBB3, NHSL3, LIMK2, DSE, SCD5, TEX261, STMN1, PHLDB2, AHCYL2, VAX2, CAPN5, AK6, SUMO1, PRKRIP1, PTPN13, VSTM2B,
CD47, CKMT1A, ATP5ME, WFDC2, SMAD6, UPK3B, STX16, PLEC, RNF43, FAM3D, TDRP, TINCR, KBTBD2, HHLA2, THEM6, CELF2, RNPEP, PALLD, XPO6, NCOA5, GCSH, ZSCAN5A, PTOV1, PHLDA3, LARP7,
YBX3, SLC2A1, RAD17, MZT2A, PRXL2B, SLC25A28, PEX5L, FMN1, SPRYD7, FAM234B, OCA2, KDM5B, SLC6A9, ARSK, IFT57, SLIT2, MAP1S, ZNF70, ACP3, SNAP91, SLC44A2, ADH1C, RNF213, TGFA, APOM,
CNDP2, STAC, TMC4, GNB1, RBL1, CYS1, ATG10, OSR1, EPDR1, CBX2, WNT4, ATP2A3, BMP2, SCN8A, SCNN1A, HSPE1, MTSS1, PURG, LNP1, POF1B, DPF3, ZEB1, PITPNM3, FERMT1, PAX6,
PRAG1, SMCR8, GALNT9, TMEM9, ARHGAP24, LRRK1, AS3MT, KIF3B, SCNN1B, HMG20A, CLTB, FLCN, PDE1C, PIWIL4, KLF4, BLCAP, LCOR, DDX25, UTP15, CUX1, TSPO, SLPI, PRPSAP2, ZDHHC5, FGF14,
KCTD14, MVD, TMEM64, SESN3, ZNF667, PLPPR3, TMED3, NR1D2, TMEM51, LPAR5, FFAR4, DOK4, PRR15, GMPPB, AARS1, SRL, AMMECR1, MYOM3, ARHGAP23, CYP2J2, AQP12B, IL22RA1, TP53I3, PAK4, RAP2B,
LYSET, TIPE3, CXXC4, TEAD4, SLC16A6, PPP2R3A, MYO1D, BICDL1, TAF9, SHMT1, FRMD4B, SFRP1, VPS13C, MID1, MYH7, EPS8L2, DKK3, NIBAN2, JMJD7-PLA2G4B, LGALS3BP, SH3BGRL2, NGEF, BAIAP2, PDZK1IP1, TJP2,
TPST2, RETSAT, MAPKAPK3, ERCC2, SEPTIN2, HR, PPP1CA, ASAP3, SDHB, NPNT, ANHX, IPO8, SH3BP1, AHDC1, FXYD7, GPATCH11, GPAT4, THSD4, EMILIN3, PERP, XRN2, DTX1, KCTD1, DPYD, WASHC2A,
RECK, C22orf23, RNF39, RNF17, TMEM38B, SOHLH2, CLIC3, SPRN, FGD6, PSMG3, CHP2, PHLPP1, FAT1, WASHC2C, ADAMTSL2, DUSP8, CLCN7, TSKU, HSPA14, NECTIN1, AACS, RNF14, JPH2, RAPGEFL1, PPARG,
SCARA3, ZNF316, SH2D4A, ABR, NEBL, ALS2CL, LASP1, DUSP16, STEAP3, RPS14, VDAC1, VDR, GTF2F1, GKAP1, QSOX1, ACSL5, ARHGAP21, CAPG, CYP4F12, ETAA1, MZF1, CC2D1A, UBTF, SACK1H, AMPD2,
MOSPD3, CACNG8, VEZT, SEMA4B, THEM5, DOP1B, SPATA33, FANCM, CDH1, ITGA9, AXL, GNG5, CCND1, ECEL1, CCDC144A, GGNBP2, KLRG2, CASP8AP2, ABLIM1, NXPH1, SKIC3, KDM6B, MPG, KCNK5, MYL5,
MYO10, WNK2, PADI2, GRIK5, PHC2, IGFBP6, FAM20B, SUSD5, MUC1, CKMT1B, FZD1, FAM217B, VAMP8, RBM47, RNH1, RAET1G, RUBCN, SQSTM1, C19orf33, RFTN1, MIER3, SLC35C1, MANSC1, MUL1, MRPL49,
COL18A1, SULF1, IGSF3, GPRC5C, IRF6, YRDC, ACOX3, NKX6-1, LGR4, IFI27, CYP4X1, YPEL5, TTLL12, ELOVL6, HDDC3, DBI, CDS1, MBNL3, CES2, EPHB6, NFASC, ANGPTL7, ZNF516, CHCHD2, PRKAR1B,
HDAC10, SNURF, SLC24A3, GNAS, RILP, GRINA, CXADR, HSPD1, TRIM29, MGST2, APEX2, LYSMD3, RHOC, TMEM65, EPHA2, ARID2, XYLT2, KCNC1, PYCARD, COL4A2, GSS, HEY2, DBNDD2, FAM229B, NEO1,
CDNF, FRMPD1, UNC5B, ADAM11, PTPN3, RAB8A, FBXO27, SGPL1, DHCR24, ZNF835, WNT10A, CNOT6, WDR72, CACNA1E, DNTTIP2, CROT, SLC20A2, RNF145, NME2, KRI1, CYB561, PRICKLE2, TUBB6, EEF2, NMU,
KCNA5, SMPD3, TCEAL2, HMGB3, CLDN1, DOLPP1, PASD1, TBC1D10A, ATAD5, CGNL1, TNFSF13, TTL, CDH11, WNT5B, SLC25A10, ACOT11, SLC52A3, CPSF1, SBF1, KIAA1671, WRN, PTGIS, HSPE1-MOB4, MTG2, ZNF385D,
HOOK1, GRIN3B, MST1R, HSPB8, MARVELD2, MVK, CDKN2B, AP1M2, ATXN2, PLD1, DENND2D, EFNB2, PLD6, KHDRBS3, STXBP6, PLEKHA7, USP43, MAL2, CD9, MOGS, GPRIN2, USF3, SPTLC2, LGR6, E2F2,
SYNPO, CES3, CD38, ARMC6, RTN4RL1, CACNA1D, FAT2, NIBAN3, BCL11A, PAX2, DUSP13B, SMIM19, HTR5A, PHGDH, EZR, AHNAK2, HYDIN, SLC5A1, GCGR, SAP130, AOC1, FHIP1A, RIC3, GLCE, LRIG1,
SMPD2, TMEM53, RCE1, PIEZO2, PFN3, GLDN, CPLX1, YEATS2, CCDC57, EGFL7, WWC1, P2RX3, RHOB, SYCE1, PRPF3, TGM1, LCNL1, YIPF4, UNG, TLE4, SBNO2, JMJD7, CSRP2, DLGAP5, PCNX1,
DNMT1, RCC1, SH3BP4, RFLNA, ANKRD10, CYP2S1, CCDC51, F11R, GLIS3, BRME1, SNX27, ALDH9A1, SLC25A23, KDM8, ADAD2, PHF20, AQP5, TRIM36, ABO, DQX1, GMDS
